GO term: very long-chain fatty acyl-CoA hydrolase activity
Species: Drosophila melanogaster
Database: Gene Ontology annotations
Description: Catalysis of the reaction: a very long-chain fatty acyl-CoA + H2O = a very long-chain fatty acid + CoA + H+. A very long-chain fatty acid has an aliphatic tail containing more than 22 carbons.
Identifier: GO:0052817
Parent terms: is a fatty acyl-CoA hydrolase activity
Aspect: molecular function
Evidence codes: IEA electronic annotation

Genes annotated directly (1):
- Abcd3 (ATP binding cassette subfamily D member 3): enables, IEA
